nephrogenic syndrome of inappropriate antidiuresis
Homo sapiens, Harmonizome dataset OMIM Gene-Disease Associations

Nephrogenic syndrome of inappropriate antidiuresis (NSIAD) is a rare genetic disorder of water balance, closely resembling the far more frequent syndrome of inappropriate antidiuretic secretion (SIAD), and characterized by euvolemic hypotonic hyponatremia due to impaired free water excretion and undetectable or low plasma arginine vasopressin (AVP) levels. (Orphanet Rare Disease Ontology, Orphanet_93606)

Link: http://www.omim.org/entry/300539
Set type: phenotype
Association: gene-phenotype associations by literature evidence for phenotype-causing gene mutations
Measurement: association by literature curation

Genes (1):
AVPR2
